muscle fiber splitting
Homo sapiens, Harmonizome dataset HPO Gene-Disease Associations

Fiber splitting or branching is a common finding in human and rat skeletal muscle pathology. Fiber splitting refers to longitudinal halving of the complete fiber, while branching originates from a regenerating end of a necrotic fiber as invaginations of the sarcolemma. In fiber branching, one end of the fiber remains intact as a single entity, while the other end has several branches. (Human Phenotype Ontology, HP_0003555)

Link: http://compbio.charite.de/hpoweb/showterm?id=HP:0003555
Set type: phenotype
Association: gene-phenotype associations by mapping disease genes to disease phenotypes
Measurement: association by data aggregation

Genes (8):
- CRYAB (crystallin alpha B)
- DNAJB6 (DnaJ heat shock protein family (Hsp40) member B6)
- DYSF (dysferlin)
- FLNC (filamin C)
- LDB3 (LIM domain binding 3)
- MYOT (myotilin)
- TNXB (tenascin XB)
- TRPV4 (transient receptor potential cation channel subfamily V member 4)
